Organism: Homo sapiens
Source: ChEA3 tissue library, heart
Content: genes co-expressed with the factor in samples of this tissue

Co-expressed genes (300):
PARP2, ZNF738, ZNF620, ARMC10, DYNC1LI1, MOB4, SLC67A2, PBLD, GINS4, RABL2A, IGSF9, CDK20, RP9P, AMD1P4, MTERF4, ZNF575, BEND4, VNN3P, AL354828.1, SLC9B2, MUC4, TMEM232, SLC25A18P1, TNPO1P1, TPTE,
ATXN3L, ARFRP1, FYRD1, RP5-1000K24.2, HPN, C2CD5, RILPL2, CLN3, HERC2P4, KLHL8, TEX9, IGHG1, CLCC1, AFAP1L2, CYTIP, TUFT1, CDK10, SPG21, TSLIG3C, BUD23, TMEM231, SLC38A6, TMUB2, SNAPC1, RAP1B,
MTMR3, RAF1, ZNF875, ATG10, STK11, TLR5, RAB3IP, ZNF24, MRPS7, PIGL, SUPT16H, ASNS, CLDN11, RPS3A, ARPC5, AKNA, PLEK, SNRNP70, RBM38, HBB, NFX1, SORL1, KPNA5, PABPC1, CTC1,
VEGFA, SMG1, SLMAP, SLC2A1, SOD2, NES, HNRNPUL2-BSCL2, RPLP0P2, APLP2, FCGR2A, NEDD4, DYNC1H1, BICC1, ALB, RP11-247I13.6, RP11-56H16.1, RACK1, RP11-234B24.5, RP11-746P2.6, RPL7AP71, YPEL5P2, CT45A10, WFDC9, RP11-533K9.3, BNIP3P38,
CYCSP11, NIFKP6, WFDC10A, AP000563.2, GPR143YP, RP5-967N21.7, AC007394.3, RP11-365D9.1, VN2R10P, RSL24D1P3, DNAJA1P6, RPS24P14, OCSTAMP, HIGD1AP9, RP11-375N9.2, ISL1, RP11-601H16.1, RPS3AP39, RPS3AP30, FOLR1, LUZP4P1, HNRNPDLP2, OR10S1, RP11-129B9.1, OR7E145P,
INSM1, DNAJC19P6, RP11-98D18.7, RP11-561N12.8, PGLYRP4, MZT1P1, MTCYBP28, SYNGR4, CIMAP2, RP11-726G23.12, NDUFB11P1, ATP5MFP6, RP11-588L15.1, RP11-69M1.1, RP11-178D12.2, TAC3, WFDC2, AC090960.1, HOXC13, GPR19, RP11-357G3.2, RP11-107F6.4, TMEM196, RP11-489M13.3, GALP,
KB-1907C4.2, RP11-172F4.2, OR8G5, HLA-DPA3, RPL31P7, MTCO3P24, PRIM1, APOBEC3AP1, SUCLA2P3, RP11-241J12.1, RP11-152C15.1, BCRP6, RP1-125I3.4, H2AZP6, LRRN1, RP11-758G22.2, MIX23P5, JTBP1, AGKP1, FANCD2P2, RP11-330L19.2, RP3-521E19.3, RP11-757G14.3, RP13-13A3.1, CTB-47B11.1,
TMSB4XP3, RPS27P22, OR5P1P, BNIP3P39, NPM1P36, ART2P, RP11-567G24.1, ARL4AP1, RP11-139E19.2, KRT16P5, RP11-615I2.3, RP11-296L22.7, RP11-501C14.7, RP4-700A9.1, COX6CP15, TXNP5, PCNPP4, CYCSP2, NPM1P41, SINHCAFP1, SLC9A3P2, RPS3AP35, ENO1P2, RP11-746P2.5, RP11-487I5.4,
RP11-803B1.2, RP11-361A23.2, RRM2, CTD-2537L20.1, OR7E117P, RP1-106C24.1, RP11-84C10.1, RPS6P25, EDARADD, MTND2P40, RP13-488H8.1, RPL21P1, LYPD6, RP11-457I16.4, RP11-366I13.3, CTC-260E6.12, RP11-382N13.4, AC092646.1, FXYD4, TRBV29OR9-2, IMPDH1P11, PGLYRP3, CTC-260E6.7, CTC-421K24.1, RP1-81D8.5,
RP11-108M11.3, OTX1, MTNR1A, CDC6, PROM1, RPS3AP14, RP11-185O21.1, SGCZ, TPRKBP2, RP11-753E22.3, MTND5P15, RP11-328P23.2, AC018865.11, GPR50, RAD51AP1, RP11-58O3.1, RP11-62C3.8, ACTL8, RP11-302K17.4, FSHR, CYP46A4P, RP1-34B20.19, RP5-1046G13.2, RP11-811I15.1, WFDC13,
RP11-373A6.1, FXNP2, ADH5P3, PLPPR5, UGT3A2, NPAS4, AC105443.2, CACNG4, OR7E122P, RSL24D1P8, PRDM1, AMELY, CSN3, FAM90A27P, RPL21P121, OR2B2, RP11-22C11.1, MTND4P34, EXO1, CBLN2, RP11-52M17.1, SKA1, RP11-328J14.2, NCAPD2P1, RP11-69L16.6,
IL9, CT45A5, RP11-277B15.1, ST8SIA3, NCAPH, DPPA3P2, RP11-428P16.3, CTD-3088G3.4, DNAJC19P7, RPL34P26, CACNG5, BPIFA1, KRTAP21-1, RP11-90D4.4, RP1-127B20.4, RP11-395P16.1, CTD-2323K18.2, OR5P4P, MAGEB16, RP11-100E13.3, OR2D2, TRBV30, TRIM71, RP11-1079K10.1, RP11-697H9.5

Transcription factor: TFCP2 (transcription factor CP2)
